PMC5189935-pmed.1002201.s013.xlsx-HR HER2- Amplification-7P11 2 ERBB2
Homo sapiens, Enrichr library Rummagene kinases

Study: PMC5189935
Set type: gene sets mined from supplementary tables of open-access papers
Resource: https://rummagene.com/

Genes (15):
- ABCA13 (ATP binding cassette subfamily A member 13)
- CDC14B (cell division cycle 14B)
- CDC14C (cell division cycle 14C)
- COBL (cordon-bleu WH2 repeat protein)
- DDC (dopa decarboxylase)
- EGFR (epidermal growth factor receptor)
- FIGNL1 (fidgetin like 1)
- GRB10 (growth factor receptor bound protein 10)
- IKZF1 (IKAROS family zinc finger 1)
- LANCL2 (LanC like glutathione S-transferase 2)
- POM121L12 (POM121 transmembrane nucleoporin like 12)
- SEC61G (SEC61 translocon subunit gamma)
- VSTM2A (V-set and transmembrane domain containing 2A)
- VWC2 (von Willebrand factor C domain containing 2)
- ZPBP (zona pellucida binding protein)
